# COMPOUND 35 [PMID: 20684608]

Organism: Homo sapiens
Source: DGIdb

Targets (4):
- ROCK2 (Rho associated coiled-coil containing protein kinase 2): inhibitor; GuideToPharmacology
- LATS2 (large tumor suppressor kinase 2): inhibitor; GuideToPharmacology
- ROCK1 (Rho associated coiled-coil containing protein kinase 1): inhibitor; GuideToPharmacology
- STK38 (serine/threonine kinase 38): inhibitor; GuideToPharmacology
